# resistance to chemicals: decreased (alverine citrate)

Organism: Saccharomyces cerevisiae S288C
Source: Saccharomyces Genome Database phenotype annotations

Genes whose perturbation gives this phenotype (5):
- TVP18 (Tvp18p): null, heterozygous diploid, competitive growth PMID:14718668
- SET6 (Set6p): null, heterozygous diploid, competitive growth PMID:14718668
- MAL11 (alpha-glucoside permease): null, heterozygous diploid, competitive growth PMID:14718668
- UMP1 (Ump1p): null, heterozygous diploid, competitive growth PMID:14718668
- ERG24 (delta(14)-sterol reductase): null, heterozygous diploid, competitive growth PMID:14718668

Parent terms: is a resistance to chemicals: decreased
